GO term: non-motile cilium assembly
Species: Bos taurus
Database: Gene Ontology annotations
Description: The aggregation, arrangement and bonding together of a set of components to form a non-motile cilium.
Identifier: GO:1905515
Synonyms: non-motile cilium formation; nonmotile cilium assembly; nonmotile cilium formation
Parent terms: is a cilium assembly
Aspect: biological process
Evidence codes: IBA biological aspect of ancestor; IEA electronic annotation; ISS sequence or structural similarity

Genes annotated directly (4):
- ENKD1 (enkurin domain containing 1): involved in, ISS
- PCM1 (pericentriolar material 1): involved in, IBA; IEA
- FUZ (fuzzy planar cell polarity protein): involved in, IBA; IEA
- TMEM17 (transmembrane protein 17): involved in, IBA; IEA

Genes annotated directly: involved in, IEA (10):
- CEP250 (centrosomal protein 250)
- BBS1 (Bardet-Biedl syndrome 1)
- TTC8 (tetratricopeptide repeat domain 8)
- C2CD3 (C2 domain containing 3 centriole elongation regulator)
- CEP89 (centrosomal protein 89)
- BBS7 (Bardet-Biedl syndrome 7)
- TMEM107 (transmembrane protein 107)
- KCNQ1 (potassium voltage-gated channel subfamily Q member 1)
- BBS2 (Bardet-Biedl syndrome 2)
- CEP126 (centrosomal protein 126)

Genes annotated directly: involved in, IBA (9):
ARL13A CCDC13 CSNK1D GORAB IFT57 IFT88 RPGRIP1 TMEM216 TMEM80
